Organism: Xenopus laevis
Source: Alliance of Genome Resources disease annotations
Evidence codes: IEA electronic annotation

Associated genes (2):
- setd5.L (SET domain containing 5 L homeolog): implicated via orthology, IEA based on SETD5 (Hsa)
- setd5.S (SET domain containing 5 S homeolog): implicated via orthology, IEA based on SETD5 (Hsa)

Disease: autosomal dominant intellectual developmental disorder 23
An autosomal dominant intellectual developmental disorder that has material basis in an autosomal dominant mutation of the SETD5 gene on chromosome 3p25.3.
Identifier: DOID:0070053
Synonyms: autosomal dominant mental retardation 23; autosomal dominant non-syndromic intellectual disability 23; CORNELIA DE LANGE-LIKE SYNDROME; INTELLECTUAL DISABILITY-FACIAL DYSMORPHISM SYNDROME DUE TO SETD5 HAPLOINSUFFICIENCY; MRD23
Parent terms: is a autosomal dominant intellectual developmental disorder
